asymmetric synapse
Mus musculus, Gene Ontology annotations

A type of synapse occurring between an axon and a dendritic spine or dendritic shaft. Asymmetric synapses, the most abundant synapse type in the central nervous system, involve axons that contain predominantly spherical vesicles and contain a thickened postsynaptic density. Most or all synapses of this type are excitatory.

Identifier: GO:0032279
Synonyms: Gray's type I synapse
Parent terms: is a neuron to neuron synapse
Child terms with annotated genes: postsynaptic density (498); mossy fiber rosette (2); asymmetric, glutamatergic, excitatory synapse (20); spine synapse (3)
Aspect: cellular component
Further genes annotated only to more specific terms: 501
Evidence codes: IDA direct assay; IEA electronic annotation; IMP mutant phenotype; ISO sequence orthology; ISS sequence or structural similarity

Genes annotated directly (6):
- Arfgef2 (ARF guanine nucleotide exchange factor 2): located in, ISS; ISO; IEA
- Gsg1l (GSG1-like): located in, IDA (part of hippocampus) PMID:22632720; IEA
- Mecp2 (methyl CpG binding protein 2): is active in, IMP PMID:23750231
- Shank2 (SH3 and multiple ankyrin repeat domains 2): is active in, ISO
- Slc6a9 (solute carrier family 6 (neurotransmitter transporter, glycine), member 9): is active in, ISO
- Snap47 (synaptosomal-associated protein, 47): is active in, ISO

Genes annotated directly: located in, ISO (12):
- Chrm4 (cholinergic receptor, muscarinic 4)
- Slc1a1 (solute carrier family 1 (neuronal/epithelial high affinity glutamate transporter, system Xag), member 1)
- Kcna4 (potassium voltage-gated channel, shaker-related subfamily, member 4)
- Chrm3 (cholinergic receptor, muscarinic 3, cardiac)
- Gria3 (glutamate receptor, ionotropic, AMPA3 (alpha 3))
- Dbn1 (drebrin 1)
- Gria1 (glutamate receptor, ionotropic, AMPA1 (alpha 1))
- Chrna7 (cholinergic receptor, nicotinic, alpha polypeptide 7)
- Chrm2 (cholinergic receptor, muscarinic 2, cardiac)
- Gria2 (glutamate receptor, ionotropic, AMPA2 (alpha 2))
- Akap5 (A kinase anchor protein 5)
- Grm7 (glutamate receptor, metabotropic 7)

Genes annotated directly: located in, ISO; IEA (5):
Adora1, Adora2a, Chrm1, Hspa8, Slc4a8
